# PMC5028058-pone.0163054.s003.docx-0-Down-regulated

Organism: Homo sapiens
Source: Enrichr library Rummagene signatures
Set type: gene sets mined from supplementary tables of open-access papers
Resource: https://rummagene.com/

Labelled down (82):
- CIP2A (cellular inhibitor of PP2A)
- CRPPA (CDP-L-ribitol pyrophosphorylase A)
- DNAAF11 (dynein axonemal assembly factor 11)
- FKBP11 (FKBP prolyl isomerase 11)
- FOXM1 (forkhead box M1)
- GALNT10 (polypeptide N-acetylgalactosaminyltransferase 10)
- GALNT18 (polypeptide N-acetylgalactosaminyltransferase 18)
- GINS1 (GINS complex subunit 1)
- GINS2 (GINS complex subunit 2)
- GINS4 (GINS complex subunit 4)
- GIPC2 (GIPC PDZ domain containing family member 2)
- GLI1 (GLI family zinc finger 1)
- GLT8D2 (glycosyltransferase 8 domain containing 2)
- GMDS (GDP-mannose 4,6-dehydratase)
- GNB3 (G protein subunit beta 3)
- GPC6 (glypican 6)
- GPHN (gephyrin)
- GPR39 (G protein-coupled receptor 39)
- GPR63 (G protein-coupled receptor 63)
- GPSM2 (G protein signaling modulator 2)
- GRB14 (growth factor receptor bound protein 14)
- GRIA1 (glutamate ionotropic receptor AMPA type subunit 1)
- GRIP1 (glutamate receptor interacting protein 1)
- GTSE1 (G2 and S-phase expressed 1)
- H2AX (H2A.X variant histone)
- HASPIN (histone H3 associated protein kinase)
- HAUS8 (HAUS augmin like complex subunit 8)
- HELLS (helicase, lymphoid specific)
- HJURP (Holliday junction recognition protein)
- HMCN1 (hemicentin 1)
- HMGB2 (high mobility group box 2)
- HMGCS1 (3-hydroxy-3-methylglutaryl-CoA synthase 1)
- HMMR (hyaluronan mediated motility receptor)
- HS6ST2 (heparan sulfate 6-O-sulfotransferase 2)
- INCENP (inner centromere protein)
- IQCK (IQ motif containing K)
- IQGAP3 (IQ motif containing GTPase activating protein 3)
- ITGA1 (integrin subunit alpha 1)
- ITGA4 (integrin subunit alpha 4)
- ITPR1 (inositol 1,4,5-trisphosphate receptor type 1)
- ITPR2 (inositol 1,4,5-trisphosphate receptor type 2)
- KCNK10 (potassium two pore domain channel subfamily K member 10)
- KCNQ5 (potassium voltage-gated channel subfamily Q member 5)
- KHDRBS3 (KH RNA binding domain containing, signal transduction associated 3)
- KIAA0825 (KIAA0825)
- KIF11 (kinesin family member 11)
- KIF14 (kinesin family member 14)
- KIF15 (kinesin family member 15)
- KIF18A (kinesin family member 18A)
- KIF18B (kinesin family member 18B)
- KIF20A (kinesin family member 20A)
- KIF20B (kinesin family member 20B)
- KIF23 (kinesin family member 23)
- KIF24 (kinesin family member 24)
- KIF26B (kinesin family member 26B)
- KIF2C (kinesin family member 2C)
- KIF4A (kinesin family member 4A)
- KIF4B (kinesin family member 4B)
- KIFC1 (kinesin family member C1)
- KLHL13 (kelch like family member 13)
- KNTC1 (kinetochore associated 1)
- KPNA2 (karyopherin subunit alpha 2)
- L3MBTL4 (L3MBTL histone methyl-lysine binding protein 4)
- LARGE1 (LARGE xylosyl- and glucuronyltransferase 1)
- LBR (lamin B receptor)
- LEF1 (lymphoid enhancer binding factor 1)
- LFNG (LFNG O-fucosylpeptide 3-beta-N-acetylglucosaminyltransferase)
- LHFPL6 (LHFPL tetraspan subfamily member 6)
- LMCD1 (LIM and cysteine rich domains 1)
- LMNB1 (lamin B1)
- LNP1 (leukemia NUP98 fusion partner 1)
- LRIG1 (leucine rich repeats and immunoglobulin like domains 1)
- LRP8 (LDL receptor related protein 8)
- LRRIQ1 (leucine rich repeats and IQ motif containing 1)
- LTBP1 (latent transforming growth factor beta binding protein 1)
- LZTS1 (leucine zipper tumor suppressor 1)
- MAD2L1 (mitotic arrest deficient 2 like 1)
- MAGI3 (membrane associated guanylate kinase, WW and PDZ domain containing 3)
- MAP6 (microtubule associated protein 6)
- MATN3 (matrilin 3)
- MBOAT1 (membrane bound glycerophospholipid O-acyltransferase 1)
- QTMAN (queuosine-tRNA mannosyltransferase)

Study: PMC5028058
